# oxidative phosphorylation

Organism: Xenopus laevis
Source: Gene Ontology annotations
Aspect: biological process
Evidence codes: IEA electronic annotation

The phosphorylation of ADP to ATP that accompanies the oxidation of a metabolite through the operation of the respiratory chain. Oxidation of compounds establishes a proton gradient across the membrane, providing the energy for ATP synthesis.

Genes annotated directly: acts upstream of or within, IEA (14):
- cox4i1.S (cytochrome c oxidase subunit IV isoform 1 S homeolog)
- cox4i2.L (cytochrome c oxidase subunit 4I2 L homeolog)
- cox4i2.S (cytochrome c oxidase subunit 4I2 S homeolog)
- cox5a.L (cytochrome c oxidase subunit Va L homeolog)
- cox5a.S (cytochrome c oxidase subunit Va S homeolog)
- cox6a1.L (cytochrome c oxidase subunit 6A1 L homeolog)
- cox6a1.S (cytochrome c oxidase subunit 6A1 S homeolog)
- cox6a2.L (cytochrome c oxidase subunit VIa polypeptide 2 L homeolog)
- cox6c.L (cytochrome c oxidase subunit VIc L homeolog)
- cox6c.S (cytochrome c oxidase subunit VIc S homeolog)
- cox7b.L (cytochrome c oxidase subunit VIIb L homeolog)
- cox7b.S (cytochrome c oxidase subunit VIIb S homeolog)
- cox7c.L (cytochrome c oxidase subunit VIIc L homeolog)
- cox7c.S (cytochrome c oxidase subunit VIIc S homeolog)

Further genes annotated to more specific terms (33):
cox5b.2.L cox5b.L cox5b.S cox7a2.L cox7a2.S cox7a2l.L ndufa10.L ndufa10.S ndufa11.L ndufa11.S ndufa7.L ndufa7.S ndufa8.L ndufa8.S ndufb6.L ndufb6.S ndufb8.L ndufb8.S ndufb9.L ndufb9.S ndufc2.S ndufs1.L ndufs1.S ndufv1.L ndufv2.L
sdhaf2.S uqcc3.L uqcr10.S uqcrb.L uqcrb.S uqcrh.L uqcrh.S uqcrq.S

Identifier: GO:0006119
Synonyms: respiratory-chain phosphorylation
Parent terms: is a aerobic respiration
Child terms with annotated genes: aerobic electron transport chain (40); ATP synthesis coupled electron transport (44)
